Transcription factor: NFIX (nuclear factor I X)
Species: Homo sapiens
Database: ChEA3 tissue library, liver
Content: genes co-expressed with the factor in samples of this tissue

Co-expressed genes (300):
TIMP2, EMILIN1, TBX2, NTM, LTBP2, PIANP, MYLK, MDGA1, SH3PXD2A, FRMD6, GAS6, PAMR1, FOXD1, SSC5D, CTHRC1, KANK2, EPHB2, SMAD3, PCDHGC3, BDKRB2, TRHDE, PPM1AP1, NALF1, C14orf132, LPAR1,
FMN1, SYT11, LTBP1, EDIL3, CHN1, COL6A1, GALNT5, NES, LRRC17, VASN, PRKCA, HOXB5, PCDHGA12, SHC3, RGMB, PALLD, PCDHGB5, SMIM43, TWIST2, SVIL, SKI, MAP1A, LRIG1, PEA15, GLI2,
TMEM35A, COL12A1, FOXL1, SHANK1, CLIP3, LRP1, SIX4, CAMK1G, GDF5, SOCS5, ABCC1, DDR2, ANO4, ADGRA2, TRBV5-8, LOXL2, COL1A1, SIX1, TPM2, MAMDC2, RP11-579D7.8, SEPTIN11, GLT8D2, KIRREL1, CEND1,
AC008522.1, TMTC1, ANGPTL2, PCDHGB3, LOXL1, CHRM2, PXDN, PDE5A, ZNF469, F2RL2, DKK3, ADAM19, PCDH18, TSHZ3, ITGA2, CORO2B, FOXF1, FGF5, UCHL1, PKD2, PCDHGA4, TWSG1, SYNC, CD44, DNAI3,
LRRN4CL, PARVA, ALDH1L2, RP11-598D12.4, WNT5B, FRMD4A, ADAMTS14, PCDHGA11, GPSM1, RP11-989E6.13, SH3RF3, TRIM62, HRH1, CSDC2, AC006987.4, MARCHF4, NRP1, RP11-64K10.1, EYA4, GREM1, KCNK2, TAGLN, MICAL2, C11orf87, SYDE1,
GPR176, ATP6V0CP3, CDH13, ARHGAP23, CACNG7, ITPRID2, TBX5, EPB41L2, RAI14, FAP, EHD2, COL5A2, DCTN1, ADGRB2, MTCL3, CSPG4, AXL, CCND1, FZD6, ACTG2, LZTS1, AK5, GJA3, PRDM8, RP11-350J20.9,
NT5E, NR2F2, ZEB1, PHLDB1, FYCO1, AC009237.11, NAV1, WLS, FZD2, TEX261, PCDHGA7, MRGPRF, ZBTB47, RP11-404P21.8, AFAP1, CSRP1, FMN2, PAPPA, NIBAN2, ARHGAP22, ELFN2, SCARF2, TNC, HTR7P1, LGALS1,
VOPP1, AC006987.6, BDKRB1, SCARA3, ZC3H7B, APCDD1L, TMEM158, CAVIN1, H1-9P, PCDHGB7, SH3BP4, HIP1, COL16A1, RP11-686D22.7, CPA4, MMP14, NR2F1, IGFBP4, DIRAS1, KITLG, GNA12, RTN4, MYL9, NID2, UACA,
SGIP1, RP11-178C3.8, PCDHGB1, PLPPR4, FAIM2, EFEMP2, COL8A1, OLFML2A, JCAD, CD99L2, KRTAP1-5, TUBA1A, TENM4, SLFN5, PGM5P4, MAP4, PKD1, FAM131B, PCDHGC5, STX1B, TRPA1, COL6A3, FSTL1, MAN2B2, TNS3,
MRC2, DCBLD2, F2R, PRSS12, RGS20, TNFRSF11B, MMP2, LAYN, HOXB6, HIC1, FRG1KP, PCDHB18P, NUMBL, PIP5K1C, CDK2AP2P2, VEGFC, ADAMTSL1, GLIS1, CNTNAP1, CYBRD1, WWTR1, FKTN, PURB, AGAP3, GNAI2,
KIAA0408, CUEDC1, RPL7AP28, P2RX6, FGF2, ZMIZ1, INSYN2B, FHOD1, PDCD1LG2, AL022397.1, ARMC9, LINC02693, TMEM130, ATF6B, RNF112, TRAM2, SACS, NLGN4Y, GAL3ST4, KCNH1, TNS1, RP11-529A4.4, MEX3B, EVC, POPDC1,
ARHGEF17, PCOLCE, TCF21, SEMA7A, KIAA1755, TNFRSF19, DZIP1, UBTD1, MTND4P9, HOXB3, LRP11, NXPE3, ACTN1, NFIC, SMURF2, RP11-686D22.3, SCN9A, PCDHGB2, BDNF, SLC20A1, CLIC4, TAGLN3, TRBV12-4, QSOX1, HSPB6
